CYP11B2 (Homo sapiens): relations recorded in curated interaction databases

CYP11B2 interacts with CYP11A1 (HPRD) [PMID 10411633]; CYP11B1 (HPRD) [PMID 10411633]; FDX1 (HPRD) [PMID 3872685].